# Mibefradil CTD 00007365

Organism: Homo sapiens
Source: Enrichr library DSigDB
Set type: genes related to a drug: targets, kinase assay hits, perturbation signatures and literature links
Resource: http://tanlab.ucdenver.edu/DSigDB/DSigDBv1.0/

Genes (14):
ABCB11, THPO, ATAD5, CACNA1G, CYP3A4, MAPK1, KCNH2, MTOR, CYP2D6, CYP11B2, CYP1A2, AGT, CACNA1H, ATXN2
